Organism: Mus musculus (genes given as human orthologs)
Source: Harmonizome dataset MPO Gene-Phenotype Associations
Set type: phenotype
Association: gene-phenotype associations from phenotyping studies of knockout mice
Measurement: association by various assays depending on phenotype

Genes (130):
- RPE65 (retinoid isomerohydrolase RPE65)
- HPS3 (HPS3 biogenesis of lysosomal organelles complex 2 subunit 1)
- BEST1 (bestrophin 1)
- FAM151B (family with sequence similarity 151 member B)
- RBP1 (retinol binding protein 1)
- TCF7L1 (transcription factor 7 like 1)
- PRPF3 (pre-mRNA processing factor 3)
- SECISBP2 (SECIS binding protein 2)
- VSX2 (visual system homeobox 2)
- HPS5 (HPS5 biogenesis of lysosomal organelles complex 2 subunit 2)
- BLOC1S4 (biogenesis of lysosomal organelles complex 1 subunit 4)
- SEMA4A (semaphorin 4A)
- BBS4 (Bardet-Biedl syndrome 4)
- B4GALNT3 (beta-1,4-N-acetyl-galactosaminyltransferase 3)
- SLC9A8 (solute carrier family 9 member A8)
- SETMAR (SET and mariner transposase domain methyltransferase)
- TFAP2A (transcription factor AP-2 alpha)
- TULP1 (TUB like protein 1)
- MSX2 (msh homeobox 2)
- HPS1 (HPS1 biogenesis of lysosomal organelles complex 3 subunit 1)
- RTBDN (retbindin)
- PEDS1 (plasmanylethanolamine desaturase 1)
- VLDLR (very low density lipoprotein receptor)
- TBC1D32 (TBC1 domain family member 32)
- GSK3A (glycogen synthase kinase 3 alpha)
- RS1 (retinoschisin 1)
- CDKN1B (cyclin dependent kinase inhibitor 1B)
- SAXO6 (stabilizer of axonemal microtubules 6)
- DCC (DCC netrin 1 receptor)
- PRPH2 (peripherin 2)
- KXD1 (KxDL motif containing 1)
- PMEL (premelanosome protein)
- PROM1 (prominin 1)
- PHACTR4 (phosphatase and actin regulator 4)
- TRAPPC6A (trafficking protein particle complex subunit 6A)
- CLCN2 (chloride voltage-gated channel 2)
- PKNOX1 (PBX/knotted 1 homeobox 1)
- LMO7 (LIM domain 7)
- SOD2 (superoxide dismutase 2)
- CEP290 (centrosomal protein 290)
- HS2ST1 (heparan sulfate 2-O-sulfotransferase 1)
- VPS33A (VPS33A core subunit of CORVET and HOPS complexes)
- ASNS (asparagine synthetase (glutamine-hydrolyzing))
- UNC119 (unc-119 lipid binding chaperone)
- PRPF8 (pre-mRNA processing factor 8)
- CSNK2A1 (casein kinase 2 alpha 1)
- CLN8 (CLN8 transmembrane ER and ERGIC protein)
- XXYLT1 (xyloside xylosyltransferase 1)
- CTNS (cystinosin, lysosomal cystine transporter)
- BMP7 (bone morphogenetic protein 7)
- OTX2 (orthodenticle homeobox 2)
- YDJC (YdjC chitooligosaccharide deacetylase homolog)
- ALDH16A1 (aldehyde dehydrogenase 16 family member A1)
- PAX2 (paired box 2)
- GAS1 (growth arrest specific 1)
- SERPINF1 (serpin family F member 1)
- CHM (CHM Rab escort protein)
- PRIMPOL (primase and DNA directed polymerase)
- RETREG3 (reticulophagy regulator family member 3)
- MAB21L1 (mab-21 like 1)
- LDLR (low density lipoprotein receptor)
- RHO (rhodopsin)
- ABCA4 (ATP binding cassette subfamily A member 4)
- ELOVL4 (ELOVL fatty acid elongase 4)
- MERTK (MER proto-oncogene, tyrosine kinase)
- ATP8A2 (ATPase phospholipid transporting 8A2)
- ARHGAP35 (Rho GTPase activating protein 35)
- FOXC2 (forkhead box C2)
- WHRN (whirlin)
- TSFM (Ts translation elongation factor, mitochondrial)
- NAGLU (N-acetyl-alpha-glucosaminidase)
- NPHP4 (nephrocystin 4)
- MAB21L2 (mab-21 like 2)
- CDKN2A (cyclin dependent kinase inhibitor 2A)
- C1QTNF5 (C1q and TNF related 5)
- BLOC1S5 (biogenesis of lysosomal organelles complex 1 subunit 5)
- TLR4 (toll like receptor 4)
- OAT (ornithine aminotransferase)
- ATP8A1 (ATPase phospholipid transporting 8A1)
- LCA5 (lebercilin LCA5)
- APOE (apolipoprotein E)
- FGF10 (fibroblast growth factor 10)
- MITF (melanocyte inducing transcription factor)
- CCL13 (C-C motif chemokine ligand 13)
- RUNDC1 (RUN domain containing 1)
- CCR2 (C-C motif chemokine receptor 2)
- CFH (complement factor H)
- TIMP3 (TIMP metallopeptidase inhibitor 3)
- ACER1 (alkaline ceramidase 1)
- PRPF31 (pre-mRNA processing factor 31)
- KDM4D (lysine demethylase 4D)
- STRA6 (signaling receptor and transporter of retinol STRA6)
- GPR143 (G protein-coupled receptor 143)
- HPS4 (HPS4 biogenesis of lysosomal organelles complex 3 subunit 2)
- CRX (cone-rod homeobox)
- MED1 (mediator complex subunit 1)
- CLCN7 (Cl-/H+ antiporter 7)
- SLC35F6 (solute carrier family 35 member F6)
- PDGFB (platelet derived growth factor subunit B)
- CRB2 (crumbs cell polarity complex component 2)
- MAP3K1 (mitogen-activated protein kinase kinase kinase 1)
- ACTN4 (actinin alpha 4)
- SMOC1 (SPARC related modular calcium binding 1)
- NDP (norrin cystine knot growth factor NDP)
- SLC24A5 (solute carrier family 24 member 5)
- CFAP36 (cilia and flagella associated protein 36)
- PIAS2 (protein inhibitor of activated STAT 2)
- SIRT1 (sirtuin 1)
- TUB (TUB bipartite transcription factor)
- LYST (lysosomal trafficking regulator)
- EFEMP1 (EGF-like fibulin extracellular matrix protein 1)
- DTNBP1 (dystrobrevin binding protein 1)
- KITLG (KIT ligand)
- CASP3 (caspase 3)
- FAT1 (FAT atypical cadherin 1)
- FOXC1 (forkhead box C1)
- MYO7A (myosin VIIA)
- PAX6 (paired box 6)
- PDGFC (platelet derived growth factor C)
- SLC30A8 (solute carrier family 30 member 8)
- AP3D1 (adaptor related protein complex 3 subunit delta 1)
- CRB1 (crumbs cell polarity complex component 1)
- LRP5 (LDL receptor related protein 5)
- TCF4 (transcription factor 4)
- GNPAT (glyceronephosphate O-acyltransferase)
- SERPINC1 (serpin family C member 1)
- MRPL10 (mitochondrial ribosomal protein L10)
- ARHGAP25 (Rho GTPase activating protein 25)
- SETD4 (SET domain containing 4)
- MFRP (membrane frizzled-related protein)

Gene set: abnormal eye pigment epithelium morphology
Link: http://www.informatics.jax.org/searches/Phat.cgi?id=MP:0005200
